Organism: Homo sapiens
Source: DisGeNET, all sources
Class: Disease or Syndrome

Score 0.1 to 0.3 (3):
ERBB2, KRT19, TYR

Score below 0.1, mostly text-mined (127):
BRAF ESR1 MLANA SLN ALB SMUG1 CEACAM5 RTL1 EGF VEGFD GNA12 GRN PGR PIK3CA VEGFA ACTB KLK3 IL10 MAGEA2 MUC1 S100A1 S100B THBS1 TP53 VEGFC
RASSF1 NOC2L KRT20 MAGEA2B NR0B1 APC CALCA CAT CD1A CD44 CDKN2A CSF2 DCT DLX4 EGFR ERBB3 ERBB4 FLT1 FLT4 FOLH1 GSTP1 HLA-G ICAM1 IL6 INSM1
IRF2 KDR KIR2DL1 KIR2DL3 KRT5 KRT17 KRT18 EPCAM SMAD4 MPZ MRC1 MT-CO2 NEU1 NHS NRAS PDCD1 PIGR PLAG1 PLAU PLK1 PLOD2 PMP22 POU5F1 PROS1 PTGS2
RARA RPE65 SPP1 TFAP2A TLR3 CRISP2 TYRP1 UVRAG VEGFB EZR CXCR4 MIA NCOA3 TP63 NEURL1 NPEPPS RASSF2 LYVE1 RAB40B CKAP4 WDHD1 EPB41L3 RRS1 CADM1 CD274
PSAT1 FOXP3 MAGEC2 FSD1 PDGFD COL18A1 FSD1L USHBP1 MCHR2 SPZ1 BAGE3 PRSS55 FOXK1 LIAT1 ARLN MIR155 MIR21 MIR96 MIR486-1 POU5F1P3 PHGR1 POU5F1P4 POTEF KRT16P1 MTCO2P12
ORI6 H3P10

Disease: Sentinel node (disorder)
UMLS: C0677944
